Organism: Homo sapiens
Source: ENCORI (starBase), predicted sites supported by Argonaute CLIP-seq

Targets (1437):
TRPC4AP, NSMAF, RAB11FIP3, FBXO42, NOTCH1, ATXN1, IMPDH1, ARRDC3, SETD2, DOCK5, UBN2, SACM1L, PKNOX1, CPEB3, SKIL, RAB11FIP2, LANCL1, GCLM, ATP5MJ, LSS, ELAVL1, TPP1, RAPGEF5, FSTL3, KIF3C,
CARHSP1, ALAD, PABPN1, NFIB, NAA50, JARID2, SERPINB2, NAA10, D2HGDH, DSEL, SAMD4B, ATG13, DYNC1H1, DOT1L, RNF213, PPP1CC, TNIK, ENTPD4, E2F5, TXLNA, HACD2, GTF3C2, EIF4EBP2, EIF2AK1, TXNDC5,
XPO1, FBXO45, AGTRAP, PARD6B, ARID2, SLC12A5, SMG5, EXOC7, MSN, PTP4A2, EIF4A2, CAMTA2, WASL, ADAT1, TEAD1, TMTC3, STK39, AIF1L, SCN2B, TMT1A, TFDP2, SLK, SLC25A36, MAPKAPK3, ASAP2,
STRAP, HOXB8, NFKBIA, EIF1AD, CYB5R3, SDHC, PLBD2, CYTH1, APPL1, PPP1R12A, ERC1, ADGRE5, HELLS, SYNRG, SUMO3, MAK16, NCR3LG1, NFE2L1, ATP1B3, OSBP, TAGLN, RETREG2, TNFSF4, CCN5, IFNAR2,
CDK16, DIP2B, PPIG, MXD4, MYC, PRMT2, EPS15, SQSTM1, RNF26, ATM, BBX, GRAMD2A, ARPP19, RGS5, MARCKS, CGGBP1, KCTD12, EDEM1, ZNF445, TMEM41A, EFCAB14, OSBPL8, AC004922.1, TBXA2R, CABLES2,
RUBCN, ELK1, GTF3C6, INPP5B, POM121, C2orf72, PAPSS2, INTS3, EYA3, SLC19A2, ABHD12, SP1, COX18, OCRL, ARPC1A, TBC1D16, NCEH1, IFNLR1, UQCR11, WBP1L, PRRC2C, RRP1B, BHLHE41, AC131160.1, SH3BGRL2,
RPS23, NHLRC2, SDHAF2, FEM1B, STMN2, PPP4R2, MAP1A, YY1AP1, TMX3, CSK, TTN, CCND2, POLR1A, EMB, CAPG, ADCY6, ARCN1, RPL7L1, DENND10, SCN3B, DDX50, DENND11, PFKFB3, ATPAF1, PGAP1,
RAB3GAP2, DUS4L-BCAP29, MBD3, CNTN2, ERBIN, TRIB3, PTPRG, LTBR, SH3PXD2B, TPM3, MOSPD1, CNTNAP1, ATP13A3, WWTR1, CENPX, MYBPC3, SHPK, TSPYL1, VTI1A, ITSN1, PLD1, HGSNAT, MAP3K9, UBA1, RETREG3,
MTCL1, FNBP1L, FAM135A, ARID4B, RBM23, RBBP5, IGFBP3, IDS, PALM2AKAP2, PEAK1, API5, SFXN3, DNAJC13, TAOK1, TBC1D2B, BET1L, BTG2, CASC3, VPS26A, MARCHF8, PNPLA8, DDA1, RBPJ, LIMD1, TRIM33,
SLC25A13, CTDSPL, PTPRU, ANKIB1, SLC25A42, LNPK, ZNF264, SCAPER, AP1S1, TOB2, EDNRA, SLC25A37, TGFBR1, NHSL1, GAPVD1, OAS2, COL12A1, RRAS2, HEG1, CRTC2, LMAN1, CYS1, SMOX, SYT4, PI4K2A,
ZBTB10, PIEZO1, SLC45A4, CEP55, POU3F3, CSRP1, SULT4A1, SDAD1, RO60, ANTXR1, UBE2L3, TRPS1, MAGEA2, ANKRD52, TNRC6A, OSBPL9, LRRC58, ZNF562, RAB22A, SLC35F6, DCTN3, EVI5L, PRKAB2, CRIPT, KPNA6,
VHL, EP300, RBM8A, TMCC1, USP3, GHDC, CBX5, NTPCR, CHDH, SEPTIN4, ZFX, TAF7, FNDC3B, ZMPSTE24, DCAF7, MARCKSL1, YWHAZ, ABCD3, ALDH7A1, UBR1, ELL, GFOD1, FAM110B, CBFA2T3, ZBTB42,
ZMAT3, ZBTB46, USP46, ELAVL2, PROX1, HMGN4, AC009779.3, ZHX3, ARID3A, DPAGT1, STC1, NKTR, PTTG1, REV3L, PSD3, NDRG1, NCOA7, CSF1, DAAM1, IRF2BPL, SMURF1, ADD2, PCDH9, CPA4, NEDD4L,
NACAD, RPS10-NUDT3, TPBG, KLHL26, DLG1, HS2ST1, TUB, ERP29, NOTCH2, NT5C2, IDH1, SMAD9, ARL8B, SOX9, IKBKB, SFMBT2, MPZL3, BCL9L, SRPRA, MLXIP, SIK3, MPHOSPH8, NAF1, GOLIM4, HOXC8,
STK4, GMEB2, ATMIN, ARHGAP35, UNG, CTRC, BAK1, CREG1, MAPK10, MAP4, ATG12, IPO4, PXDN, ZNF587, ARID1A, ACER3, GAN, MOB1B, UNC13B, G3BP1, FBXO31, TSPAN14, NONO, SRC, PLPP3,
ZNF280B, SARNP, BORCS8, FGFR1, ATP6V0D1, ZNF200, CLIP1, USP7, CCNT1, CAV1, SACK1H, BRPF1, SORL1, PRMT2IP, GTF3C4, KICS2, TP53BP2, CRK, PCF11, ALDH6A1, NUP58, CCDC9B, HS3ST3B1, MED21, DPP8,
NOLC1, IRGQ, TMBIM1, IGSF3, RERE, SRF, FAM111B, NANP, IQGAP1, TNKS, ATL2, NUCKS1, FAM169A, MTMR9, CDK12, KLHDC8B, TAB1, ATF6, WIPF1, ERG28, AP1G1, AFF4, TRAPPC2, ATP10D, LHFPL2,
ZDHHC9, SULF2, TBC1D13, BLM, RNF145, WIPF2, NAA60, TNPO1, ECHDC3, STK40, RBM14-RBM4, JAK3, EIF2AK2, SOX12, KIF3B, GNPTAB, SMPD1, STIM1, TLK1, LUC7L2, USP22, ZNF207, ZFR, VPS33A, ADNP,
TMCC3, TUSC3, AMOTL2, RPL7, HSD17B10, GCC1, SSR3, STAT3, CRY2, ACAP2, ELMOD1, SDC3, HELZ, NHERF1, BABAM2, PCNX1, KMT2A, S100PBP, NUP50, SLC30A6, TGFBR2, AP003108.2, SUDS3, MTPN, SUCO,
ZBTB38, DNAJB1, CELSR3, FAM171A1, TET2, POLE3, TRAPPC6B, CYB561A3, SLC4A7, URM1, CLCC1, RASSF8, RDH5, FLVCR1, RBM15B, TIMM10B, RTN4RL2, LONRF2, PABPC4L, STK38L, PREPL, EPHA4, ASIC1, IGFBP4, UHMK1,
DOCK6, FAT3, RNF41, NRN1, NREP, APLN, FOXP1, KCNQ5, RTL6, SNX12, BLOC1S3, YWHAH, TRIM2, LETMD1, CDK6, B3GAT3, LUZP1, LHPP, ADGRG1, TMEM170A, MMD, LARP6, NCOA6, ZBED3, TARBP2,
POLD3, SF3B3, PDGFRA, DNAJB12, FTO, XPO4, CALCRL, SEPTIN8, RCOR1, RPS6KB1, MAGI1, LPGAT1, NOL9, TUFT1, LIFR, FRRS1, YKT6, SLC30A7, FAF1, TM4SF1, GXYLT2, OSMR, BLOC1S5, BPNT2, TACC1,
QKI, AHCYL2, P3H2, DIAPH1, MFSD2B, TXNRD1, FBN1, AK3, CACFD1, KPNA1, MAGEA2B, SLBP, AGPAT4, TTLL7, PIP5K1A, AC004687.2, ANKRD40, GRB2, PDCD10, PTCD1, CKAP2, RANBP10, TGFBI, SGCB, VAMP3,
CAPNS1, POMT2, TPD52L2, ZSWIM8, GINS4, MCUR1, SESN1, UBL3, SURF6, ZDHHC22, TIMP3, XBP1, FAM120AOS, LGR4, ANKRD50, RNF169, XRCC3, KDSR, NPHP3-ACAD11, SETD4, ERI1, MRPL35, IL17RD, MAP6D1, DUSP5,
PANK3, EOGT, FRK, COX7A2L, ESYT2, HCFC1, PCGF2, PHF19, NTN1, HNF4A, WASHC5, TAF3, ECE1, SELENON, NF2, APOBEC3F, SMAD2, KCNRG, SDC1, SLC35D1, PGM2L1, CCL22, ITPRID2, RAB3GAP1, RHBDD1,
CRKL, RLIM, BLOC1S5-TXNDC5, SPAG9, EDIL3, NBN, ANTXR2, ATP6V0B, KMT2C, AHNAK, GATA3, VANGL1, ANKRD10, LPIN1, SYNGR1, CCNY, IQSEC1, ATXN7L3, TSPAN31, CAPRIN2, GALNT10, CLOCK, MCM2, RELT, AMOTL1,
APH1A, NCAPD3, STX6, TRABD2A, TRIB2, SGO1, CAST, MAGEA12, LYSMD3, RNASEH1, LYRM7, DDX6, PLEKHA1, NSD1, MAN2A2, SPEN, NUDT3, CBL, STEAP2, IRS4, FAM217B, SPTLC2, ZMYM3, CHP1, XPO5,
SSR1, MARVELD2, TNS1, DTL, AGO1, WWP2, ZBTB7B, HMG20A, LLGL1, NDUFA10, CBX2, UBE2W, AMFR, POMK, PABIR2, PHF8, DCUN1D4, FBXL20, TMED4, ATP6V0A1, THSD4, NBR1, EPG5, PHLPP2, FERMT1,
CELF2, AASDHPPT, TRIO, AC244197.3, LITAF, INPPL1, INCENP, CD47, RBBP4, EPB41, SUV39H1, ALDH3B2, CEMIP, POU2F1, TRNP1, SNX1, AKAP13, ARF3, MTDH, BAIAP2L1, MEGF8, ABHD14B, SORT1, REL, ARSB,
DAP, MDM2, CKMT2, ZC3H7A, TIMM13, TMED8, TMEM80, NAA30, IGFBP1, CDK4, OPA1, BCL2L2, UBIAD1, NETO2, HNRNPUL1, BMPR2, RHOA, SYS1-DBNDD2, ANK2, OTUB1, ZMYM6, PYGB, VAT1, ARGLU1, TMEM201,
GCN1, C1orf198, ARHGAP1, TM9SF2, SAR1B, RBM26, QARS1, CNOT4, ZNF277, TBC1D12, KATNAL1, PER2, PLXNA3, ARMH3, NOL4L, SPARC, MYO9B, RAP1GAP2, PACS2, ENTPD1, NUMB, TENT5A, KIF5A, CTNND2, VPS41,
JMJD4, NKX3-1, SKIDA1, WDFY3, C1orf159, PIDD1, SSH2, NUDT16L1, VPS4A, PRTG, PPM1L, MLLT3, HMGA2, NCDN, WASF1, TAGAP, ERF, ATP6V0A2, MCCC2, ETV5, CDK14, S100B, HNRNPC, ENPP1, PAPOLA,
C1QTNF6, MLST8, RBM4, CDH1, TMED2, LYNX1-SLURP2, ZNF148, ANKRD11, SRL, SENP1, SNIP1, DHX40, ATP6V0E1, DUSP3, NSD3, QSOX1, KHDRBS1, OXCT1, GOLT1B, ZZZ3, MYOF, NISCH, SIN3A, FMC1-LUC7L2, SAPCD2,
ERBB2, ZKSCAN8, PLEKHG5, NMT1, ARIH2, AC108488.2, SCAMP5, SIGMAR1, BBIP1, SYT1, SCAP, SRGAP1, FAM222B, SLC30A4, HOMER2, ZNF609, PTPRE, PPP6R2, ZNF276, ASH2L, KIF1B, ONECUT3, KTN1, TBC1D14, RBFOX2,
ITCH, AKT2, ZNF618, RNF122, STRN, SMARCAD1, RNF4, TNFAIP2, AL031708.1, SLC30A9, NME4, BEND7, GFRA1, MAVS, C2CD2, CTSB, FAM234A, FOXN3, ZNF831, PHLDB1, JPT2, WDR35, MET, UBE2Q1, SOCS3,
GRB10, NEDD4, DNAJC5, JAM3, PGAP4, AREL1, MIDEAS, MYCN, SUPT4H1, AP3M1, PPP3CA, AP000295.1, MMS19, EDC4, HECA, SCAF1, DCTN2, ERLIN2, KRAS, ANKRD12, TMEM109, MPEG1, DBNL, NFAT5, KLF9,
CTDSP2, CLEC16A, NIPA2, MTMR1, RMP64, ALPP, STAT5B, DRP2, GRPEL1, RNF44, AC027796.3, CNIH4, MIMS1, SMARCD1, PIM1, HEATR1, ZHX2, S100A1, SOX4, TBC1D5, PTPN4, CTDSPL2, MIS12, WDR26, MAP3K7,
BROX, RNFT2, CREB3L2, B4GALT2, PDS5A, MECP2, EHD4, LASP1, CDC25A, ATP1B2, PHF6, NPTX1, PTCD3, PGAM1, ZNF253, PLP1, ST8SIA2, PAK1IP1, GRPEL2, PDLIM5, RPS6KA4, STX2, LCP1, SWAP70, SRRM4,
ADGRL1, SCN4A, GIGYF1, CAP1, ERO1A, TSPYL5, DBNDD1, GIT2, USF3, GSK3B, LNPEP, SETD5, ADAMTS4, M6PR, ZFTA, SERBP1, CREB1, TNRC6B, ARB2A, NPR3, MAFG, MGAT4A, SDE2, ITGB3, CTDSP1,
ADAM22, TCF3, WASF2, TRIM21, KIF18B, CLDN12, YWHAB, SLC36A1, PROM2, CACNA2D2, DHDDS, TMEM167A, MOV10, RAB31, FOXP4, SYNPO, USP28, ATP11C, SMC1A, SNX17, ST6GAL1, ETS1, CCNG1, ZC3H15, KIAA0513,
PLXNA2, POFUT1, ILRUN, SPAST, GJC1, SLC19A1, PSME3IP1, TEP1, FEM1A, KHDC4, C6orf120, PRLR, DENND4C, PUM1, PIKFYVE, ZBTB4, SYNGR2, MED19, TRIM35, ZNF672, ZCCHC14, FZD3, MME, FKBP1A, CHRAC1,
FDFT1, SON, KIF1A, GPD2, FSTL1, PNPO, DCUN1D3, SLC25A25, PTTG1IP, G3BP2, NR6A1, ADAMTS9, KDM5B, PDE4B, MRI1, PDE7A, MTSS2, RASGRP3, EPM2AIP1, UGGT1, NECTIN1, TAB2, HMBOX1, ANXA5, GUCD1,
MTHFD2, PAK1, CALD1, MYO18A, TMEM183A, NBL1, HIF1AN, DNM1L, SNX11, PIP4K2A, CHRNA2, PIK3C2A, PACS1, CRLF3, MDM4, TOR1A, DDX21, IKZF2, PGRMC2, RNF123, ZFAND5, COPS7B, EEIG1, SPPL3, TRAM2,
ARHGAP32, FKBP1B, NAV2, AC023055.1, RPS6KA3, SLC9A8, CDC42SE2, TRIM13, SLC67A2, MYCBP2, TRIM25, ELK4, AMMECR1, DCAF10, MOBP, CS, CCDC97, RICTOR, ADAM23, CRTC3, GNS, EGLN2, NPDC1, NEMP1, NDST1,
ZNF783, NUP155, NDUFB4, TESK1, ARPC5, ARID1B, SIKE1, NUFIP2, MGAT1, LYNX1, MMACHC, TRIAP1, PCGF3, ATL3, ST8SIA3, MIER2, ABCC5, TSPYL4, C6orf89, PALLD, MLEC, GNAL, KRT7, INPP4A, VAMP2,
CDCP1, TRAPPC10, RIT1, ZNF24, RBM12B, ST3GAL2, XRN1, SMAD4, CENPB, CDKN2A, PPFIBP1, SYNCRIP, ERBB3, VMA12, EPB41L5, PRKAR1A, RNF19A, ZMIZ2, PDXK, NTRK2, TBC1D9B, DDB1, REEP3, MAP3K3, ZFYVE27,
PTAR1, RAD9A, ZSCAN2, CBX6, PDE4A, DHTKD1, NF1, SACS, EHD3, CRIP2, POLR2G, MYH9, FOXRED2, TMEM127, NAV1, SPOCK2, HAS3, ALPK3, MLF2, XRCC6, E2F2, SSNA1, PPM1F, RHOU, XPC,
SLC9A1, PDLIM7, MDN1, RCN3, AMDHD2, LIX1L, BRD4, ARF5, ARL10, SLC43A2, MTCH1, GALNT2, MATCAP2, SFT2D3, GON4L, DVL3, AMER1, SLC2A8, ERCC3, MOB3A, ATXN2L, ELL2, SRSF1, CLASP1, MED13,
DUSP4, PPP6R3, MKNK2, ATAD2, SEMA6A, RAB11FIP5, CSNK1G1, ADORA2B, JADE2, PARM1, RNF216, PIGQ, XIAP, BCL2L2-PABPN1, SNAP23, RAB36, NFIX, NACC2, TMEFF1, SCN2A, MESP1, TP53I11, THBS1, LIPH, TENT4B,
FAM131B, ANGEL1, GATAD2A, BCL2L11, AUTS2, VPS37B, NLGN2, C8orf33, GRHPR, CAMSAP2, CRAMP1, ZNF516, CRTAP, SPA17, PCBP4, NAV3, DBNDD2, SLC11A2, CEP350, PPP1R15B, POLE, RNF8, PCNX3, MTX3, SLC39A9,
SLC7A2, STK35, ZNF664, METTL16, TMEM33, ASAP1, TAF4B, DKK1, DPF2, VCL, FZD5, FAM219A, KANSL3, TTC38, FAR2, NUP153, FLOT2, ZKSCAN5, ERCC4, SIAH2, KIAA1549L, USP31, GOLM2, TCTA, ARHGEF28,
TFRC, PRKACA, SIK2, TERF1, ZNF561, NUP98, UBAC2, RAB5B, PLEKHA2, OLA1, SLC25A11, RNF115, ZBTB34, ZNF623, SVIL, NIBAN2, INTS10, ZNF469, ATXN7L3B, ZNRF3, BAX, SEMA3A, CASZ1, PCTP, RALA,
LPCAT1, AKTIP, CASP2, VEGFA, MORN4, FSD1L, MAP3K2, RDH10, BIRC5, CELF1, STING1, USP40, ZNF320, FAM53B, STIL, IBA57, AC114490.1, CAVIN2, WTIP, HLF, RAB3C, PHTF2, ERLIN1, LPCAT3, HSPB6,
NCOA4, SERINC2, AC015813.2, SPTBN2, RAB6B, CERS2, HK1, SLC46A3, LSM11, MUL1, CD99L2, PURB, DDX17, CD276, GPX3, ZNF592, THEM6, CYRIB, PMEPA1, NEXMIF, MSANTD3-TMEFF1, SLC6A11, MIEF1, TMEM181, ADAR,
RTL10, RNF125, LRP6, SOCS5, GLG1, SCAMP2, H6PD, ZNF800, SLC29A1, AR, CIZ1, KANSL2, JAG1, RBMS2, NPLOC4, MAT2A, MEF2D, SUN1, NCS1, THY1, YTHDF1, CREB5, FGFRL1, EMP2, TTPAL,
MINK1, ULK1, DAB2IP, MTCL2, LUC7L3, MYADM, FAF2, FBXO2, VTI1B, SNX13, KIF1C, ETF1, GNPDA1, SHCBP1, SYT5, HPCAL1, NAA40, NPHP3, TSPAN18, DESI1, RHOG, MARCHF6, CNOT9, ERCC6, USP14,
WASHC4, ARK2N, HYCC2, CALCOCO2, GOSR1, GAS1, NDC1, CEP170B, MAP7D1, ARL5B, MAPKAPK2, BAZ2B, KDM2A, ZMYND11, LIN7A, SLC39A14, NDUFB5, TBX2, APOB, CNOT6, CDC50B, RGS4, THAP5, PYGO2, NABP1,
RHBDF2, CASP7, SIRPA, ZER1, SNAPC3, ARNT2, RAPGEF2, UPRT, LRRC20, CDK19, CHST12, ZNF35

microRNA: hsa-miR-449c-5p
